# PMC6923165 F3

Organism: Homo sapiens
Source: Enrichr library PFOCR Pathways 2023
Set type: genes read from a pathway figure of a published paper
Resource: https://pfocr.wikipathways.org/

Genes (35):
AK1, AKT1, AKT2, ARAF, BRAF, GSK3B, KRAS, MAK, MAP2K1, MAP2K2, MAP2K7, MAP3K1, MAPK1, MAPK10, MAPK3, MAPK8, MAPK9, MKNK1, MKNK2, MTOR, PAK1, PDPK1, PIK3CA, PIK3CG, PRKCA,
PTEN, PTK2, PTK2B, RAC1, RAF1, RALA, RALBP1, RALGDS, RHOA, RIN1

Study: PMC6923165
